GO term: regulation of programmed cell death
Species: Saccharomyces cerevisiae S288C
Database: Gene Ontology annotations
Description: Any process that modulates the frequency, rate or extent of programmed cell death, cell death resulting from activation of endogenous cellular processes.
Identifier: GO:0043067
Parent terms: is a regulation of cellular process
Regulates: regulates programmed cell death
Child terms with annotated genes: regulation of apoptotic process (11); positive regulation of programmed cell death (7); negative regulation of programmed cell death (10); regulation of ferroptosis (4); regulation of hydrogen peroxide-mediated programmed cell death (1)
Aspect: biological process
Evidence codes: IEA electronic annotation

Genes annotated directly (1):
- AIF1 (Aif1p): involved in, IEA

Further genes annotated to more specific terms (16):
BIR1, BMH1, BMH2, COX20, DRE2, FMP52, FYV10, HXK2, NDE1, NDI1, PST2, RFS1, SNO1, STE20, STM1, YCP4
